# CASZ1 human tf ARCHS4 coexpression

Organism: Homo sapiens
Source: Enrichr library ARCHS4 TFs Coexp
Set type: genes whose expression correlates most with the named gene across public RNA-seq samples
Resource: http://amp.pharm.mssm.edu/archs4

Genes (299):
ABHD2, AC234582.1, ACACA, ACADVL, ACP3, ACTN2, ADPRHL1, AFF1, AGPAT3, AGR2, AGR3, ALDH3B2, ANO7, AQP3, AR, ARFGEF3, ARHGAP32, ARHGEF16, ARHGEF34P, ARHGEF37, ARHGEF38, ARHGEF5, ATN1, ATP2A2, ATP2C2,
B4GALNT3, BAIAP2, BAIAP2L1, BCAM, BICDL2, C1orf116, C1orf87, C9orf152, CACNG6, CAMSAP3, CANT1, CAPN9, CAPS, CBLC, CCDC17, CCDC78, CCDC85C, CDC42BPG, CDH1, CDHR3, CDS1, CELSR1, CEP170B, CFAP157, CFAP65,
CGN, CIC, CICP14, CIMIP1, CIMIP2B, CLDN3, CLDN4, CLIC5, CLMN, CLUH, CNKSR1, CNOT12, CRACR2B, CROCC, CRYBG1, CTNND1, CWH43, CYB561, CYP4B1, DCDC2B, DDR1, DMPK, DNAH1, DNAH2, DNAH3,
DNAH5, DNAI2, DOP1B, DSP, DUOX1, ECHDC2, EEF1A2, EHF, ELF3, ELK4, ELMO3, EP300, EPN3, EPPK1, EPS8L1, EPS8L2, ERBB3, ERGIC1, ESRP2, ESRRA, EVPL, FAM216B, FASN, FBRS, FBRSL1,
FHIP1A, FLNB, FOXA1, FOXJ1, FRMPD2, FXYD3, FYCO1, GAK, GALNT3, GAS2L2, GBF1, GOLGA2P7, GRHL2, GTF3C1, HECTD4, HID1, HOMER2, HOXB13, HS3ST6, INPPL1, IQCN, IRF6, ITPR3, JAG2, JPH2,
JUP, KATNIP, KDM2A, KDM4B, KIAA1217, KIAA1671, KIF1C, KLF5, KLK2, KLK4, KMT2B, KMT2D, LAD1, LDB3, LENG8, LLGL2, LMAN1L, LRRC46, LTBP3, MAPK15, MARK2, MAST2, MBD6, MED25, MLLT6,
MLPH, MLXIP, MROH1, MS4A8, MTCL2, MUC1, MUC3A, MUC4, MUC6, MYH11, MYH14, MYL3, MYO15B, MYO18A, MYO5B, MYOM1, NCOR2, NEURL1B, NFE2L1, NFIC, NFIX, NHSL3, NKX3-1, NR4A1, NWD1,
OBSCN, OGDH, OPLAH, OR51C1, OR51E2, PAK4, PATJ, PCNX3, PERM1, PHF12, PKD1P1, PKP3, PLA2G4F, PLEKHA7, PLEKHS1, PLXNB1, PLXNB2, PNPLA7, POTEI, PPIP5K1, PPL, PPP1R13B, PPP1R16A, PROB1, PROM2,
PRR12, PRRC2A, PRRC2B, PRSS22, PRSS8, PRUNE2, PTPN3, PTPRF, RAI1, RALGAPA2, RAPGEFL1, RBBP8NL, RBM47, RERE, RGL2, RORC, RP1, RP11-1212A22.1, RP11-5A19.5, RP11-958N24.1, RRAD, SACK1H, SCNN1A, SCRIB, SEC16A,
SETD1B, SGSM2, SH3GLB2, SHROOM3, SIM2, SIPA1L3, SLC12A7, SLC22A23, SLC25A29, SLC44A4, SLC45A3, SLC9A2, SMTN, SMYD1, SPDEF, SPEG, SPINT1, SPON2, SPTBN2, SPTBN5, SRCAP, SREBF1, SRRM2, SSH3, ST14,
STYXL2, SVIL, SYNM, SYNPO2, SYTL2, TACC2, TACSTD2, TANC1, TBC1D8, TBC1D9B, TCEA3, TDRD1, TJP3, TMC4, TMEM125, TMEM184A, TMEM63A, TMPRSS2, TNRC18, TNS1, TOM1L2, TPPP3, TRAK1, TRIM29, TRPM4,
TRPV6, TSC2, TSPAN1, UBXN10, UNC13B, UNC45B, USP54, UTRN, VPS13D, VWA2, WASH5P, WDR38, WDR90, WDTC1, WNK2, WWC1, ZBTB7B, ZBTB7C, ZMIZ2, ZNF385B, ZNF664, ZNF750, ZSWIM8, ZZEF1
